Organism: Rattus norvegicus
Source: miEAA, GO Annotations mature

microRNAs (1):
rno-miR-20a-5p

microRNA set: regulation of cardiac muscle hypertrophy (GO:0010611)
